fatty acid elongation, polyunsaturated fatty acid
Dictyostelium discoideum, Gene Ontology annotations

Elongation of a fatty acid chain into which two or more C-C double bonds have been introduced.

Identifier: GO:0034626
Parent terms: is a fatty acid elongation, unsaturated fatty acid
Aspect: biological process
Evidence codes: IBA biological aspect of ancestor

Genes annotated directly: involved in, IBA (7):
- DDB_G0270312 (GNS1/SUR4 family protein)
- DDB_G0271066 (hypothetical protein)
- DDB_G0272012 (GNS1/SUR4 family protein)
- DDB_G0274669 (hypothetical protein)
- DDB_G0277569 (GNS1/SUR4 family protein)
- eloA (GNS1/SUR4 family protein)
- sre1 (steroid isomerase)
